ER to Golgi ceramide transport
Aspergillus nidulans FGSC A4, Gene Ontology annotations

The directed movement of a ceramide from the endoplasmic reticulum (ER) to the Golgi. Ceramides are a class of lipid composed of sphingosine linked to a fatty acid.

Identifier: GO:0035621
Synonyms: endoplasmic reticulum to Golgi ceramide transport; ER to Golgi ceramide translocation; non-vesicular ceramide trafficking
Parent terms: is a intracellular lipid transport; is a ceramide transport
Aspect: biological process
Evidence codes: IBA biological aspect of ancestor; IEA electronic annotation; ISS sequence or structural similarity

Genes annotated directly (4):
- ANIA_03424 (oxysterol-binding protein related protein OSH3): involved in, IBA; IEA
- ANIA_02757 (SMP domain-containing protein): involved in, IBA
- svf1: involved in, ISS
- ANIA_09149 (putative membrane bound C2 domain protein (vp115)): involved in, IBA
